# ZNF71 (zinc finger protein 71)

Organism: Homo sapiens
Source: ChEA3 tissue library, all tissues
Content: genes co-expressed with the factor in samples of this tissue

Co-expressed genes (300):
GAPDHP28, GAPDHP40, GAPDHP75, GRPEL2P2, GAPDHP15, TMED10P2, GAPDHP52, GAPDHP36, GAPDHP59, TMED10P1, TAS2R63P, AC007016.3, GAPDHP39, RP11-347H15.2, GAPDHP67, RP11-378G13.2, GAPDHP64, GAPDHP38, TAS2R19, GAPDHP21, GAPDHP61, SLC35E4, GAPDHP2, RP11-293I14.2, GAPDHP71,
OTUD6B, GAPDHP73, SPRY2, GAPDHP69, MRM1, NSMCE2, ZNF491, SLC67A2, ADAT2, TMEM161BP1, GAPDHP44, ZHX1-C8orf76, GAPDHP42, FAM151B, KPTN, VTI1A, LGALS3, GAPDHP1, NUDT13, ERAL1, METTL8, POLR2C, GAPDHP62, POFUT3, CLYBL,
EIF2S2, ELAVL1, PNO1, S100A6, ZNF346, ACTMAP, GAPDHP65, GAPDHP63, ACTR1B, DGKG, CIAO3, C8orf76, YARS2, FAABTP, PIGL, PEX12, UBE2K, TRIM39, EIF4G2, ETV4, STX6, GPKOW, PIH1D1, TMEM41A, SUV39H1,
PANX1, STX17, KCNJ14, LRRC57, C3orf18, SRFBP1, ZNF383, KICS2, SERPINB1, CYP20A1, RBM14-RBM4, TADA1, ALKBH1, FNTB, PPCDC, TMED10, YIPF3, GPN2, RP11-159J3.1, ERCC8, ASPRV1, ORMDL1, FXYD5, RNF26, STN1,
ZSCAN21, LZTS1, COQ10B, QTGAL, CYB5R5, MAP2K3, RAB7A, ELF1, GRPEL2, ARL10, CHURC1-FNTB, TBC1D20, ZNF121, PPP2R5E, PGGT1B, ZSCAN22, GORASP1, HEMK1, SLCO4A1, BTBD8, TUBA1A, TMEM161B, MAEA, TUBB2B, SEMA6D,
FAM13C, MRPL19, CRMP1, TUBB3, MAGED4B, MACROD2, MLLT11, NREP, OR4F3, JPT1, WSB1, ABCB9, PCDHB2, NINL, MTHFD2L, MACROH2A2, RP11-631M21.7, USP11, DPYSL5, DPYSL4, KLC1, TUBB2A, RPRML, TRIB2, RBM4,
INA, KRT18P40, YWHAQ, HADHA, BLCAP, GSTA4, RP11-17M15.2, BIRC6, MAP2, PJA1, LRPAP1, TEN1-CDK3, FNBP1L, NKAP, HSPD1P3, STMN4, ELAVL4, ATAT1, TAGLN3, PPFIA2, ZNF821, ATCAY, DRAXIN, GABRA3, DISP2,
DLC1, CCDC88A, RP3-412A9.15, PRDM13, FXYD6, PSMD11, GTF2F2P1, PNMA1, GNG2, DPF1, PAFAH1B3, KDM5B, NCAM1, ZNF512, TUBB, NUDT11, ZNF402P, RTN1, ARMCX4, RPS6KL1, RP1-315G1.1, MAGED1, FBXL2, AC118758.1, ZNF253,
SULT1C5P, PRR4, DORIP1, PCBP4, HYKK, NGRN, ZNF324B, WDR47, CELF3, KANK1, STMN1, KLF7, FZD3, KIDINS220, PGAP1, FAM241B, BFAR, HSDL1, PAK3, CXADR, ATXN7L3B, EMCN, REEP1, CSRNP3, ZC2HC1A,
TPGS2, SRGAP3, GDAP1, RCN2, GRM2, FBXO21, ST8SIA2, DNAJC18, MAPK10, RP11-493G17.4, FICD, CTB-51E13.1, PGM2L1, UBE2E3, MAP1B, BRD3, RALYL, MORN4, LINC02210, ZSCAN26, GET1, FGF13, ZNF84, RUFY3, RP11-460E7.8,
WASF1, KIAA1958, GPAT4, CEP170, REM2, CTNNA2, ZNG1A, C14orf132, CD200, CTC-209L16.1, LRRC34, ZNF879, AC079355.1, H2BW2, UCHL1, PIK3R3, ZNF480, CNR1, AL034550.1, TBCK, NELL1, RP1-37E16.12, ATXN10, CNTNAP2, FSD1,
RP11-329A14.1, SLC17A6, PSMC6, ZNF256, OR10V3P, ZNF564, AC006335.11, NRXN1, ZFHX4, NOL4L, ENOX1, DCC, MBD5, ZNF415, TTC3, BTF3L4, PFN2, KB-1396H2.2, DNAJB5, CPT1C, KRABD5, SANBR, SLC38A11, ZNF791, ZPBP
